MPO Gene-Phenotype Associations
Organism: Mus musculus (genes given as human orthologs)
Source: Harmonizome
observed phenotypes of transgenic mice collected from mouse phenotyping studies

## abnormal stomach cardiac region morphology
any structural anomaly of the stomach region where the esophagus empties into the stomach (Mammalian Phenotype Ontology, MP_0010798)
Genes: NFKB2

## pulmonary epithelial necrosis
morphological changes resulting from pathological death of pulmonary epithelial tissue; usually due to irreversible damage (Mammalian Phenotype Ontology, MP_0010858)
Genes: NEDD4L, PRDX6

## abnormal temporalis muscle morphology
any structural anomaly of the superior-most masticatory muscle whose action is closing the jaws; its posterior portion retracts the mandible (Mammalian Phenotype Ontology, MP_0004239)
Genes: IGHMBP2

## midbrain hypoplasia
underdevelopment or reduced size, usually due to a reduced number of cells, of the brain region derived from the middle of the three cerebral vesicles of the embryo; this region controls sensory and motor functions in the adult, including eye movement and coordination of auditory and visual reflexes (Mammalian Phenotype Ontology, MP_0012090)
Genes: CCNF, ERF, HSD17B7, OTX2

## increased circulating interleukin-5 level
increase in the amount in the blood of a cytokine that promotes differentiation and activation of eosinophils; it also triggers activated B-cells to differentiate into immunoglobulin-secreting cells (Mammalian Phenotype Ontology, MP_0008626)
Genes: FOXP3, GNAI2, IL13RA1, IRF1, TP53

## absent parotid gland
absence of the largest of the major salivary glands situated below and in front of each ear (Mammalian Phenotype Ontology, MP_0008429)
Genes: SIX1

## short malleus
reduced length of the largest of the three auditory ossicles, which resembles a club or hammer (Mammalian Phenotype Ontology, MP_0008373)
Genes: MSX1

## thick placenta labyrinth
increase in the width of the structure where embryonic blood vessels are surrounded by trophoblast cells and maternal blood (Mammalian Phenotype Ontology, MP_0011524)
Genes: GCM1, MLST8, RICTOR

## decreased glyceraldehyde-3-phosphate dehydrogenase (nad+) (phosphorylating) activity
reduced ability to catalyze the reaction: D-glyceraldehyde 3-phosphate + phosphate + NAD+ = 3-phospho-D-glyceroyl phosphate + NADH + H+ (Mammalian Phenotype Ontology, MP_0011609)
Genes: GAPDH

## absent cardiac desmosomes
absence of one type of membrane junctions found within the intercalated discs that provide mechanical integrity and prevent separation of adjacent cells during contraction of cardiac tissue (Mammalian Phenotype Ontology, MP_0006268)
Genes: JUP

## small vestibular saccule
reduced size of the cavity between the semicircular canals and the cochlea of the inner ear (Mammalian Phenotype Ontology, MP_0004317)
Genes: FGF10, SIX1, SOX2, TBX10

## pyloric sphincter hypertrophy
increase in the bulk size of the thick circular layer of gastric musculature encircling the gastroduodenal junction at the gastric outlet of the stomach, due to cell enlargement or accumulation of fluids (Mammalian Phenotype Ontology, MP_0010781)
Genes: NOS1, PRKG1

## absent b-2 b cells
absence of conventional B cells subject to antigenic stimulation and dependent on T cell help and with a distinct surface marker expression pattern from B-1 B cells (Mammalian Phenotype Ontology, MP_0008205)
Genes: FNIP1, PAX5

## absent retinal inner plexiform layer
absence of the retinal cell layer where bipolar and amacrine cell axons synapse with ganglion cell dendrites (Mammalian Phenotype Ontology, MP_0008514)
Genes: GDF11, PTF1A

## abnormal cardiac ganglion morphology
any structural anomaly of the parasympathetic ganglia of the cardiac plexus between the arch of the aorta and the bifurcation of the pulmonary artery (Mammalian Phenotype Ontology, MP_0003685)
Genes: RET

## abnormal systemic arterial blood pressure regulation
anomaly in the process that modulates the force with which blood travels through the systemic arterial circulatory system (Mammalian Phenotype Ontology, MP_0010697)
Genes: BMAL1, CLOCK, F2R, PTGS1, TPH2

## abnormal dermis reticular layer morphology
any structural anomaly of the thicker, deeper layer of the dermis, comprised of criss-crossing collagen fibers that form a strong elastic network and also containing blood and lymph vessels, nerves and nerve endings, and hair follicles (Mammalian Phenotype Ontology, MP_0005081)
Genes: FBN1, HR, MPZL3

## decreased heart rate variability
reduced variation of beat-to-beat intervals of the heart that occurs in conjunction with the respiratory cycle (Mammalian Phenotype Ontology, MP_0003929)
Genes: ADRA1A, CALCB, CYP19A1, IDUA, NHLH1, PRKAR1A

## small penile bone
size reduction or truncation of the unique bone of variable size and shape located in the glans penis of most mammals except humans (Mammalian Phenotype Ontology, MP_0009104)
Genes: HOXA13

## prominent ears
Angle formed by the plane of the ear and the mastoid bone greater than the 97th centile for age (objective); or, outer edge of the helix more than 2 cm from the mastoid at the point of maximum distance (objective). (Human Phenotype Ontology, HP_0000411)
Genes: LMNA

## abnormal olfactory bulb granule cell morphology
any structural anomaly of the main intrinsic GABAergic neuron in the granule cell layer of the main olfactory bulb; dendrites of these cells receive synaptic input from mitral and tufted cell lateral dendrites in the external plexiform layer, and have synaptic outputs on those dendrites through reciprocal dendrodendritic synapses (Mammalian Phenotype Ontology, MP_0009942)
Genes: DLX5, RORA

## increased cell migration
increased or faster movement of cells from one site to another, often occurring during developmental or chemotactic processes (Mammalian Phenotype Ontology, MP_0011804)
Genes: ACTN4, DACT2, DLC1, EPPK1, ZYX

## impaired luteal cell differentiation
abnormal development of the cells of the corpus luteum of the ovary (Mammalian Phenotype Ontology, MP_0001133)
Genes: FZD4

## decreased vitamin d level
reduced level of vitamin D, any of a group of related, fat-soluble compounds that are derived from delta-5,7 steroids and play a central role in calcium metabolism; specific forms of vitamin D include calciferol (ergocalciferol; vitamin D2) and cholecalciferol (calciol; vitamin D3) (Mammalian Phenotype Ontology, MP_0012336)
Genes: ABCB4

## small scrotum
Apparently small scrotum for age. (Human Phenotype Ontology, HP_0030276)
Genes: HSP90AA1, LHCGR

## absence of ampa-mediated synaptic currents
absence of a measured amplitude, current density or response to stimulation of NMDA receptors (Mammalian Phenotype Ontology, MP_0011001)
Genes: SLC17A6

## absent sebaceous gland
absence of the holocrine glands of the dermis that secrete sebum into the hair follicles (Mammalian Phenotype Ontology, MP_0000648)
Genes: TP63

## enlarged meibomian gland
increased size of the meibum-secreting modified lobulated sebaceous glands located at the rim of the eyelids inside the tarsal plate (Mammalian Phenotype Ontology, MP_0013386)
Genes: FIGN

## abnormal retinal cone cell outer segment morphology
any structural anomaly of the retinal cone cell region in which the visual pigment rhodopsin is in invaginations of the cell membrane (Mammalian Phenotype Ontology, MP_0008449)
Genes: CNGA3, CNGB3, GUCY2D, LRAT, PROM1, SEMA4A

## decreased coronary flow rate
reduced rate of blood flow in the blood vessels supplying the heart (Mammalian Phenotype Ontology, MP_0003023)
Genes: NOS1, NOS3, NT5E, TIMP4

